Organism: Homo sapiens
Source: DisGeNET, all sources
Class: Disease or Syndrome

Score 0.3 or more (2):
- CHUK (component of inhibitor of nuclear factor kappa B kinase complex)
- PRSS8 (serine protease 8)

Score below 0.1, mostly text-mined (4):
CAT, ACE, EGR1, PAEP

Disease: Embryopathies
UMLS: C0013949
